Organism: Mus musculus
Source: singleCellBase
Tissue: Multiple tissues

Markers, PMID 30356220 (1):
NA

Cell type: Phagocytes, Multiple tissues
Subtypes: Fibroblasts and mononuclear phagocytes
Papers: Gene expression variability across cells and species shapes innate immunity
